STAB2
Homo sapiens, miEAA, NPInter mature

microRNAs (7):
- hsa-miR-1256
- hsa-miR-513a-3p
- hsa-miR-2117
- hsa-miR-600
- hsa-miR-1293
- hsa-miR-3166
- hsa-miR-608
